Set: MCF2
Species: Homo sapiens
Database: Harmonizome dataset Pathway Commons Protein-Protein Interactions
Description: MCF.2 cell line derived transforming sequence. The oncogenic protein encoded by this gene is a guanine nucleotide exchange factor (GEF) that exerts control over some members of the Rho family of small GTPases. Several transcript variants encoding different isoforms have been found for this gene. These isoforms exhibit different expression patterns and varying levels of GEF activity.[provided by RefSeq, Jan 2010] (NCBI Entrez Gene Database, 4168)
Link: http://www.ncbi.nlm.nih.gov/gene/4168
Set type: interacting protein
Association: protein-protein associations from low-throughput or high-throughput protein-protein interaction data
Measurement: association by data aggregation

Genes (29):
GNA13 RAC2 RHOJ RHOF RHOT1 GNG2 NME1 CDC42 RAC1 RDX RAC3 RHOV RHOBTB2 UBC RHOG RHOU STUB1 GNAI2 RHOH RHOT2 RHOC GNB1 RHOBTB1 TNK2 RHOD
RHOB HSP90AA1 RHOA RHOQ
